GO term: regulation of endoplasmic reticulum unfolded protein response
Species: Rattus norvegicus
Database: Gene Ontology annotations
Description: Any process that modulates the frequency, rate or extent of endoplasmic reticulum unfolded protein response.
Identifier: GO:1900101
Synonyms: regulation of ER unfolded protein response; regulation of erUPR
Parent terms: is a regulation of intracellular signal transduction; is a regulation of response to endoplasmic reticulum stress
Regulates: regulates endoplasmic reticulum unfolded protein response
Child terms with annotated genes: negative regulation of endoplasmic reticulum unfolded protein response (20); positive regulation of endoplasmic reticulum unfolded protein response (8); regulation of ATF6-mediated unfolded protein response (3); regulation of IRE1-mediated unfolded protein response (11); regulation of PERK-mediated unfolded protein response (14)
Aspect: biological process
Evidence codes: IEA electronic annotation; ISO sequence orthology; ISS sequence or structural similarity

Genes annotated directly (1):
- Pigbos1 (PIGB opposite strand 1): involved in, ISS; IEA; ISO

Further genes annotated to more specific terms (30):
Agr2 Hspa5 Ptpn2 Bfar Atad3a Atf6 Atf6b Ddrgk1 Akt1 Nck2 Ptpn1 Nck1 Crebrf Shisa5 Ufl1 Wfs1 Pdia6 Dnajb9 Bok Xbp1 Abca7 Tmem33 Mir199a2 Pik3r1 Ern1
Cops5 Akt2 Akt3 Tmbim6 Ficd
